Gene set: intercalated disc (GO:0014704)
Species: Danio rerio
Database: FishEnrichr library GO Cellular Component 2018
Set type: genes annotated to a Gene Ontology cellular component

Genes (13):
ank1b, ankrd9, cdh2, ctnnb1, dspa, dspb, fermt2, gja1b, lims1, obscna, pgm5, pkp2, zgc:112001
